# clathrin complex

Organism: Candidozyma auris
Source: Gene Ontology annotations
Aspect: cellular component
Evidence codes: IEA electronic annotation

A protein complex that consists of three clathrin heavy chains and three clathrin light chains, organized into a symmetrical three-legged structure called a triskelion. In clathrin-coated vesicles clathrin is the main component of the coat and forms a polymeric mechanical scaffold on the vesicle surface.

Genes annotated directly (1):
- B9J08_003069: part of, IEA

Identifier: GO:0071439
Synonyms: clathrin triskelion
Parent terms: is a membrane protein complex; part of clathrin coat
